microRNA set: cytokine receptor activity (GO:0004896)
Species: Homo sapiens
Database: miEAA, GO Annotations indirect mature

microRNAs (593):
hsa-miR-1183, hsa-miR-548ar-3p, hsa-miR-6743-5p, hsa-miR-512-3p, hsa-miR-129-1-3p, hsa-miR-6832-3p, hsa-miR-6516-5p, hsa-miR-3120-5p, hsa-miR-2110, hsa-miR-377-5p, hsa-miR-519a-3p, hsa-miR-6771-3p, hsa-miR-188-5p, hsa-miR-676-3p, hsa-miR-3681-3p, hsa-miR-4426, hsa-miR-125a-5p, hsa-miR-124-3p, hsa-miR-6831-5p, hsa-miR-216a-5p, hsa-miR-197-5p, hsa-miR-128-3p, hsa-miR-128-2-5p, hsa-miR-4252, hsa-miR-6130,
hsa-miR-1-3p, hsa-miR-511-3p, hsa-miR-24-3p, hsa-miR-5703, hsa-miR-6726-5p, hsa-miR-365b-3p, hsa-miR-4802-3p, hsa-miR-520f-3p, hsa-miR-4705, hsa-miR-4787-3p, hsa-miR-26b-3p, hsa-miR-4651, hsa-miR-6511a-5p, hsa-miR-205-5p, hsa-miR-6731-5p, hsa-miR-6734-3p, hsa-miR-4420, hsa-miR-887-5p, hsa-miR-3613-3p, hsa-miR-3175, hsa-miR-363-3p, hsa-miR-5589-3p, hsa-miR-1208, hsa-miR-4295, hsa-miR-892a,
hsa-miR-4537, hsa-miR-3612, hsa-miR-4433a-3p, hsa-miR-301b-3p, hsa-miR-96-5p, hsa-miR-520c-3p, hsa-miR-559, hsa-miR-4642, hsa-miR-5572, hsa-miR-6825-5p, hsa-miR-4724-5p, hsa-miR-8054, hsa-miR-658, hsa-miR-31-5p, hsa-miR-6867-5p, hsa-miR-4684-5p, hsa-miR-4712-5p, hsa-miR-4643, hsa-miR-6752-5p, hsa-miR-6781-5p, hsa-miR-4661-5p, hsa-miR-6864-5p, hsa-miR-375-3p, hsa-miR-4476, hsa-miR-4793-3p,
hsa-miR-4776-3p, hsa-miR-3150a-3p, hsa-miR-4510, hsa-miR-6819-5p, hsa-miR-942-3p, hsa-miR-5685, hsa-miR-182-5p, hsa-miR-450a-2-3p, hsa-miR-7106-5p, hsa-miR-218-5p, hsa-miR-548b-5p, hsa-miR-4725-5p, hsa-miR-4271, hsa-miR-4304, hsa-miR-548c-5p, hsa-miR-4300, hsa-miR-4780, hsa-miR-4662a-5p, hsa-miR-103a-2-5p, hsa-miR-6720-5p, hsa-miR-330-3p, hsa-miR-4316, hsa-miR-1470, hsa-miR-301a-3p, hsa-miR-329-3p,
hsa-miR-508-3p, hsa-miR-300, hsa-miR-504-5p, hsa-miR-3116, hsa-miR-615-3p, hsa-let-7d-5p, hsa-miR-548ar-5p, hsa-miR-6506-5p, hsa-miR-6827-5p, hsa-miR-1236-3p, hsa-miR-764, hsa-miR-100-3p, hsa-miR-584-5p, hsa-miR-505-5p, hsa-miR-125b-5p, hsa-miR-4450, hsa-miR-3924, hsa-miR-302d-5p, hsa-miR-130b-5p, hsa-let-7c-5p, hsa-miR-5581-3p, hsa-miR-27b-3p, hsa-miR-3529-5p, hsa-miR-3666, hsa-miR-6787-3p,
hsa-miR-199a-5p, hsa-miR-4804-5p, hsa-miR-32-3p, hsa-miR-4725-3p, hsa-miR-145-5p, hsa-miR-125a-3p, hsa-miR-5011-5p, hsa-miR-1909-3p, hsa-miR-6764-5p, hsa-miR-4649-3p, hsa-miR-4749-3p, hsa-miR-4763-3p, hsa-miR-302c-3p, hsa-miR-6125, hsa-miR-7703, hsa-miR-4719, hsa-miR-519b-3p, hsa-miR-4789-3p, hsa-miR-548e-5p, hsa-miR-3173-3p, hsa-miR-1277-5p, hsa-miR-6809-3p, hsa-miR-587, hsa-miR-3132, hsa-miR-151a-3p,
hsa-miR-4789-5p, hsa-miR-2682-5p, hsa-miR-6511a-3p, hsa-miR-6800-3p, hsa-miR-6856-5p, hsa-miR-6790-3p, hsa-miR-204-5p, hsa-miR-1976, hsa-miR-6716-5p, hsa-miR-3667-3p, hsa-miR-3941, hsa-miR-1827, hsa-miR-3180-5p, hsa-miR-6769b-3p, hsa-miR-548ay-5p, hsa-miR-5582-3p, hsa-miR-6827-3p, hsa-miR-4703-5p, hsa-miR-7977, hsa-miR-1910-3p, hsa-miR-4292, hsa-miR-30a-5p, hsa-miR-936, hsa-miR-181a-5p, hsa-miR-548o-5p,
hsa-miR-4496, hsa-let-7b-5p, hsa-miR-939-5p, hsa-miR-5191, hsa-miR-6826-3p, hsa-miR-4441, hsa-miR-302f, hsa-miR-486-3p, hsa-miR-542-3p, hsa-miR-3652, hsa-miR-3192-5p, hsa-miR-3925-3p, hsa-miR-5680, hsa-miR-603, hsa-miR-6808-5p, hsa-miR-6513-5p, hsa-miR-483-5p, hsa-miR-204-3p, hsa-let-7i-5p, hsa-miR-365a-5p, hsa-miR-5697, hsa-miR-34c-5p, hsa-miR-3689d, hsa-miR-223-3p, hsa-miR-216a-3p,
hsa-miR-4793-5p, hsa-miR-516b-5p, hsa-miR-920, hsa-miR-548ae-5p, hsa-miR-548s, hsa-miR-7847-3p, hsa-miR-5196-3p, hsa-miR-548h-5p, hsa-miR-129-2-3p, hsa-miR-3664-5p, hsa-miR-200b-5p, hsa-miR-7155-5p, hsa-miR-223-5p, hsa-miR-25-3p, hsa-miR-548ab, hsa-miR-4434, hsa-miR-6129, hsa-miR-6782-3p, hsa-miR-4267, hsa-miR-5588-3p, hsa-miR-205-3p, hsa-miR-668-5p, hsa-miR-15b-5p, hsa-miR-487b-5p, hsa-miR-379-5p,
hsa-miR-8085, hsa-miR-4533, hsa-miR-130b-3p, hsa-miR-6812-5p, hsa-miR-6893-5p, hsa-miR-6511b-3p, hsa-miR-3934-5p, hsa-miR-8052, hsa-miR-5701, hsa-miR-760, hsa-miR-1255b-5p, hsa-miR-8060, hsa-miR-4516, hsa-miR-889-5p, hsa-miR-324-3p, hsa-miR-3927-5p, hsa-miR-548am-5p, hsa-miR-4500, hsa-miR-485-3p, hsa-miR-1252-3p, hsa-miR-6785-5p, hsa-miR-4328, hsa-miR-6776-5p, hsa-miR-6512-3p, hsa-miR-6891-5p,
hsa-miR-184, hsa-miR-940, hsa-miR-450a-1-3p, hsa-miR-190a-3p, hsa-miR-6887-3p, hsa-miR-4463, hsa-miR-449b-3p, hsa-miR-1321, hsa-miR-4531, hsa-miR-1915-3p, hsa-miR-199a-3p, hsa-miR-219b-3p, hsa-miR-6858-3p, hsa-miR-4474-3p, hsa-miR-92a-3p, hsa-miR-4524b-3p, hsa-miR-212-3p, hsa-miR-30b-5p, hsa-miR-520a-3p, hsa-miR-4455, hsa-miR-192-3p, hsa-miR-3154, hsa-miR-377-3p, hsa-miR-365a-3p, hsa-miR-1262,
hsa-miR-4458, hsa-miR-192-5p, hsa-miR-6758-5p, hsa-miR-200a-5p, hsa-miR-4723-3p, hsa-miR-6126, hsa-miR-32-5p, hsa-miR-3614-3p, hsa-miR-8089, hsa-miR-3664-3p, hsa-miR-502-3p, hsa-miR-132-3p, hsa-miR-4688, hsa-miR-6090, hsa-miR-6736-5p, hsa-miR-4720-3p, hsa-miR-548au-5p, hsa-miR-6127, hsa-miR-548d-5p, hsa-miR-373-3p, hsa-miR-579-3p, hsa-miR-4756-5p, hsa-miR-148b-3p, hsa-miR-4778-5p, hsa-miR-3120-3p,
hsa-miR-3130-3p, hsa-miR-130a-3p, hsa-miR-4701-3p, hsa-miR-302b-5p, hsa-miR-365b-5p, hsa-miR-6737-5p, hsa-miR-4499, hsa-miR-30d-5p, hsa-miR-3122, hsa-miR-548av-5p, hsa-miR-6810-5p, hsa-miR-4768-5p, hsa-miR-7852-3p, hsa-miR-7110-5p, hsa-miR-6732-5p, hsa-miR-6834-5p, hsa-miR-20b-3p, hsa-miR-6883-5p, hsa-miR-548p, hsa-miR-6807-5p, hsa-miR-103b, hsa-miR-92b-3p, hsa-miR-6086, hsa-miR-619-5p, hsa-miR-7-1-3p,
hsa-miR-548c-3p, hsa-miR-539-3p, hsa-miR-3908, hsa-miR-181b-2-3p, hsa-miR-4782-5p, hsa-miR-448, hsa-miR-522-3p, hsa-miR-148a-3p, hsa-miR-98-5p, hsa-miR-526b-5p, hsa-miR-8064, hsa-miR-328-5p, hsa-miR-1296-5p, hsa-miR-6876-5p, hsa-miR-525-5p, hsa-miR-6871-5p, hsa-miR-128-1-5p, hsa-miR-3927-3p, hsa-miR-449c-5p, hsa-let-7e-5p, hsa-let-7g-5p, hsa-miR-6821-3p, hsa-miR-3189-3p, hsa-miR-144-3p, hsa-miR-548as-5p,
hsa-miR-320a-3p, hsa-miR-6833-3p, hsa-miR-449a, hsa-miR-190a-5p, hsa-miR-449b-5p, hsa-miR-2355-3p, hsa-miR-140-5p, hsa-miR-5003-3p, hsa-miR-548f-3p, hsa-miR-6747-5p, hsa-miR-5580-3p, hsa-miR-650, hsa-miR-8082, hsa-miR-4254, hsa-miR-766-5p, hsa-miR-6804-5p, hsa-miR-6507-5p, hsa-miR-4314, hsa-miR-4287, hsa-miR-6866-3p, hsa-miR-6791-5p, hsa-miR-548ap-5p, hsa-miR-548bb-5p, hsa-miR-4690-3p, hsa-miR-6131,
hsa-miR-4524a-3p, hsa-miR-552-5p, hsa-miR-6780b-5p, hsa-miR-5579-5p, hsa-miR-4646-5p, hsa-miR-30c-5p, hsa-miR-4728-5p, hsa-miR-30e-5p, hsa-miR-29c-3p, hsa-miR-6133, hsa-miR-4473, hsa-miR-4685-3p, hsa-miR-759, hsa-miR-6722-3p, hsa-miR-554, hsa-miR-6882-5p, hsa-miR-6763-5p, hsa-miR-6507-3p, hsa-miR-3942-5p, hsa-miR-4635, hsa-miR-4501, hsa-miR-3183, hsa-miR-6817-3p, hsa-miR-150-5p, hsa-miR-4700-5p,
hsa-miR-6726-3p, hsa-miR-6840-3p, hsa-miR-640, hsa-miR-488-5p, hsa-miR-331-3p, hsa-miR-3164, hsa-miR-770-5p, hsa-miR-2114-5p, hsa-miR-215-5p, hsa-miR-6880-5p, hsa-miR-21-5p, hsa-miR-765, hsa-miR-5186, hsa-miR-1207-5p, hsa-miR-575, hsa-miR-27a-3p, hsa-miR-4430, hsa-miR-6069, hsa-miR-3926, hsa-miR-4777-3p, hsa-miR-877-5p, hsa-miR-548e-3p, hsa-miR-5787, hsa-miR-767-5p, hsa-miR-508-5p,
hsa-miR-378a-5p, hsa-miR-636, hsa-miR-340-5p, hsa-miR-4804-3p, hsa-miR-493-3p, hsa-miR-4272, hsa-miR-4650-3p, hsa-miR-5706, hsa-miR-106a-3p, hsa-miR-6849-3p, hsa-miR-499a-3p, hsa-miR-155-5p, hsa-miR-203a-3p, hsa-miR-3658, hsa-miR-101-3p, hsa-miR-661, hsa-miR-4505, hsa-miR-34a-5p, hsa-miR-6736-3p, hsa-miR-4736, hsa-miR-3199, hsa-miR-1255b-2-3p, hsa-miR-134-5p, hsa-miR-3127-3p, hsa-miR-493-5p,
hsa-miR-1255a, hsa-miR-25-5p, hsa-miR-4768-3p, hsa-miR-4676-5p, hsa-miR-152-3p, hsa-miR-4284, hsa-miR-455-3p, hsa-miR-342-5p, hsa-miR-4797-5p, hsa-miR-1249-3p, hsa-miR-3137, hsa-miR-4667-5p, hsa-miR-4310, hsa-miR-3714, hsa-miR-6873-3p, hsa-miR-5696, hsa-miR-6073, hsa-miR-744-5p, hsa-miR-1277-3p, hsa-miR-454-3p, hsa-miR-6820-3p, hsa-miR-4760-3p, hsa-miR-665, hsa-miR-1343-5p, hsa-miR-548ak,
hsa-miR-548k, hsa-miR-6083, hsa-miR-708-5p, hsa-miR-548a-3p, hsa-miR-328-3p, hsa-miR-766-3p, hsa-miR-6875-5p, hsa-miR-3126-5p, hsa-miR-367-3p, hsa-miR-4785, hsa-miR-3690, hsa-miR-548ad-5p, hsa-miR-487a-5p, hsa-miR-211-5p, hsa-miR-7-5p, hsa-miR-5591-5p, hsa-miR-4748, hsa-miR-605-3p, hsa-miR-548a-5p, hsa-miR-6756-3p, hsa-miR-2467-3p, hsa-miR-6754-5p, hsa-miR-16-5p, hsa-miR-7110-3p, hsa-miR-518c-5p,
hsa-miR-149-3p, hsa-miR-4270, hsa-miR-381-3p, hsa-miR-224-3p, hsa-miR-6074, hsa-miR-6499-3p, hsa-miR-548aq-5p, hsa-miR-548y, hsa-miR-6854-5p, hsa-miR-129-5p, hsa-miR-331-5p, hsa-miR-3913-5p, hsa-miR-4279, hsa-miR-5585-3p, hsa-miR-7150, hsa-miR-6804-3p, hsa-miR-1228-3p, hsa-miR-34b-5p, hsa-miR-342-3p, hsa-miR-501-3p, hsa-miR-664b-3p, hsa-miR-3177-5p, hsa-miR-6851-5p, hsa-miR-4678, hsa-miR-7157-5p,
hsa-miR-6742-3p, hsa-miR-6760-3p, hsa-miR-6842-5p, hsa-miR-4739, hsa-miR-335-5p, hsa-miR-1181, hsa-miR-7-2-3p, hsa-miR-6832-5p, hsa-miR-340-3p, hsa-miR-210-5p, hsa-miR-1294, hsa-miR-4534, hsa-miR-548az-3p, hsa-miR-142-3p, hsa-miR-590-3p, hsa-miR-4647, hsa-miR-181b-3p, hsa-miR-190b-5p, hsa-miR-519c-3p, hsa-miR-26b-5p, hsa-miR-1271-5p, hsa-miR-4268, hsa-miR-4290, hsa-miR-3190-5p, hsa-miR-4260,
hsa-let-7a-5p, hsa-miR-520a-5p, hsa-miR-6755-5p, hsa-miR-5187-5p, hsa-miR-548w, hsa-miR-4775, hsa-miR-4729, hsa-miR-548l, hsa-miR-625-5p, hsa-miR-451b, hsa-miR-4664-5p, hsa-miR-608, hsa-miR-4695-5p, hsa-miR-4738-3p, hsa-miR-4722-5p, hsa-let-7f-5p, hsa-miR-4662b, hsa-miR-6857-5p, hsa-miR-1252-5p, hsa-miR-6720-3p, hsa-miR-5586-3p, hsa-miR-653-3p, hsa-miR-3682-3p, hsa-miR-1303, hsa-miR-3692-3p,
hsa-miR-2277-3p, hsa-miR-3118, hsa-miR-548j-5p, hsa-miR-6872-3p, hsa-miR-362-3p, hsa-miR-3622b-5p, hsa-miR-4753-3p, hsa-miR-200c-3p, hsa-miR-143-3p, hsa-miR-513a-5p, hsa-miR-6842-3p, hsa-miR-6888-3p, hsa-miR-4766-3p, hsa-miR-8485, hsa-miR-3182, hsa-miR-4257, hsa-miR-548i, hsa-miR-3121-5p
